Organism: Mus musculus
Source: NCI-Nature Pathway Interaction Database, Enrichment Map gene sets
Note: members projected from human orthologs

Genes (39):
- Aurkb (aurora kinase B)
- Birc5 (baculoviral IAP repeat-containing 5)
- Brca2 (breast cancer 2, early onset)
- Ccna2 (cyclin A2)
- Ccnb2 (cyclin B2)
- Ccnd1 (cyclin D1)
- Ccne1 (cyclin E1)
- Cdc25b (cell division cycle 25B)
- Cdk1 (cyclin dependent kinase 1)
- Cdk2 (cyclin dependent kinase 2)
- Cdk4 (cyclin dependent kinase 4)
- Cdkn2a (cyclin dependent kinase inhibitor 2A)
- Cenpa (centromere protein A)
- Cenpb (centromere protein B)
- Cenpf (centromere protein F)
- Chek2 (checkpoint kinase 2)
- Cks1b (CDC28 protein kinase 1b)
- Crebbp (CREB binding protein)
- Ep300 (E1A binding protein p300)
- Esr1 (estrogen receptor 1 (alpha))
- Etv5 (ets variant 5)
- Fos (Fos proto-oncogene, AP-1 transcription factor subunit)
- Foxm1 (forkhead box M1)
- Gas1 (growth arrest specific 1)
- Gsk3a (glycogen synthase kinase 3 alpha)
- Hspa1a (heat shock protein family A (Hsp70) member 1A)
- Lama4 (laminin, alpha 4)
- Map2k1 (mitogen-activated protein kinase kinase 1)
- Mmp2 (matrix metallopeptidase 2)
- Myc (Myc proto-oncogene, bHLH transcription factor)
- Nek2 (NIMA (never in mitosis gene a)-related expressed kinase 2)
- Nfatc3 (nuclear factor of activated T cells, cytoplasmic, calcineurin dependent 3)
- Onecut1 (one cut domain, family member 1)
- Plk1 (polo like kinase 1)
- Rb1 (RB transcriptional corepressor 1)
- Skp2 (S-phase kinase-associated protein 2)
- Sp1 (trans-acting transcription factor 1)
- Tgfa (transforming growth factor alpha)
- Xrcc1 (X-ray repair complementing 1)

Pathway: FOXM1 transcription factor network
